GO term: glycine N-benzoyltransferase activity
Species: Sus scrofa
Database: Gene Ontology annotations
Description: Catalysis of the reaction: benzoyl-CoA + glycine = N-benzoylglycine + CoA + H+.
Identifier: GO:0047962
Parent terms: is a acyltransferase activity, transferring groups other than amino-acyl groups
Aspect: molecular function
Evidence codes: IBA biological aspect of ancestor; IEA electronic annotation

Genes annotated directly (1):
- LOC100518109 (glycine N-acyltransferase): enables, IEA; IBA
